# LINC01436 (long independently transcribed non-coding RNA 1436)

Organism: Homo sapiens
Source: LncTarD

Positively regulated targets (3):
- APEX1 (apurinic/apyrimidinic endodeoxyribonuclease 1): Gastric cancer, ceRNA(miR-513a-5p), cell proliferation(+);cell metastasis(+);radioresistance(+); PMID 33116638
- EPAS1 (endothelial PAS domain protein 1): Non-small cell lung cancer, ceRNA(miR-30a-3p), prognosis(+);cell growth(+);cell migration(+);cell invasion(+); PMID 30614188
- FBOX11: Gastric cancer, ceRNA(miR-585), cell proliferation(+);cell migration(+); PMID 31829474
